# integrin alpha4-beta1 complex

Organism: Rattus norvegicus
Source: Gene Ontology annotations
Aspect: cellular component
Evidence codes: IBA biological aspect of ancestor; IEA electronic annotation; ISO sequence orthology

An integrin complex that comprises one alpha4 subunit and one beta1 subunit.

Genes annotated directly (3):
- Emilin1 (elastin microfibril interfacer 1): part of, IEA; ISO
- Itga4 (integrin subunit alpha 4): part of, IBA; IEA; ISO
- Itgb1 (integrin subunit beta 1): part of, ISO

Identifier: GO:0034668
Synonyms: alpha4-beta1 integrin complex; VLA-4 complex
Parent terms: is a integrin complex
